Organism: Rattus norvegicus
Source: Rat Genome Database disease ontology annotations
Evidence codes: ISO sequence orthology

Genes annotated directly (1):
- Enpp1 (ectonucleotide pyrophosphatase/phosphodiesterase 1): ISO from ClinVar PMID:15940697

Disease: Medial Coronary Sclerosis of Infancy
Identifier: DOID:9008221
Parent terms: is a calcinosis; is a coronary artery disease
